Gene set: ubiquitin-like protein ligase activity
Species: Homo sapiens
Database: Harmonizome dataset GO Molecular Function Annotations 2023
Link: http://amigo.geneontology.org/amigo/term/GO:0061659
Set type: molecular function
Association: gene-molecular function associations from curated gene annotations
Measurement: association by literature curation

Genes (320):
MARVELD3, HECTD2, PJA2, IRF2BP1, CCAR1, CUL3, RCHY1, TRIM32, TRIM49D1, RNF148, RFWD3, RFPL4B, TRIM59, FBXO17, MUL1, SIAH2, UBE3D, TRIM28, RFPL4A, TRIM49, RNF39, TRIM73, RNF8, ZNF598, NT5C2,
RNF11, TRIM13, NFX1, TRIM5, NSMCE1, RC3H2, RBBP6, RNF7, RNF150, FBXO2, DTX2, EGR2, RNF4, UBE3A, AMFR, TRIM26, TRIM6, TRIM2, NEDD4, RNF44, TRIM44, RNF167, RNFT2, TRIM52, ZNRF4,
RNF20, PIAS2, AREL1, LOC646862, TRIM55, LONRF2, RNF13, TRIM51G, MYCBP2, BIRC8, TRIM9, UBE3B, PELI3, RNF130, UBR1, RNF185, ASB2, CBLC, TRIM37, MARCHF2, GID4, RNF126, RNF41, PIAS3, CUL4A,
FBXO27, MKRN2, TRIM64B, CBLL1, LOC122513141, UBE3C, NEURL4, RNF151, FANCL, RNF19A, RNF113A, RNF139, PEX12, LONRF3, RNF14, TRAIP, RNF213, RING1, RNF215, TRIM38, MKRN4P, SMURF1, PML, RANBP2, CDC42,
TRIM8, RNF144A, NEURL1B, LONRF1, TRIM56, CBX4, TRIM58, ASB1, TRIM31, TRIM61, TRIM43, RNF114, HERC5, COP1, UBR4, HERC3, ARK2C, SH3RF1, RNF216, RNF115, TRAF3, PEX10, TRIM45, PIAS1, TRIM11,
IRF2BPL, HECTD1, TRIM72, VPS11, TRIM27, RNF208, TRIM17, MARCHF6, RNF103, CBLB, TRIML1, NEDD4L, HLTF, RNF111, TRIM48, LRSAM1, RNF149, HERC4, WWP1, NHLRC3, ZNRF3, TRIM21, NEURL1, RNF43, XIAP,
TRIM22, RNFT1, CBL, PPP1R11, TRIM63, TRIM77, HACE1, RNF125, RNF166, TOPORS, UBE2D2, NSMCE2, RNF146, PRKN, ITCH, HERC2P3, LOC122319436, UBE2C, TRIM69, RNF6, ZBED1, LOC284023, TRAF3IP2, RLIM, RPGR,
TRIM65, SMURF2, UBR2, CBLL2, MIB2, MEFV, DTX4, BFAR, TRIM14, TMEM129, PIAS4, TRIM62, MYLIP, HUWE1, HECW2, HECW1, HERC2, RNF138, PRPF19, ARK2N, RNF26, UBE2D1, SH3RF3, TRIM4, TRIP12,
ASB12, NEURL2, TRIM64, RNF217, RNF25, STUB1, BIRC2, TRIM50, PDZRN3, TRIM15, PEX2, RNF180, UBR3, TRIML2, BSPRY, RFPL3, TRIM54, NHLRC1, WWP2, TRIM24, RFPL2, RNF183, RNF128, RNF133, ANKIB1,
TRIM34, RNF5, MDM2, TRIM41, RNF181, TRIM25, RBX1, ANAPC11, FBXO6, PPIL2, TRIM39, TRIM7, TRIM64C, ZNRF2, MARCHF1, UFL1, TRIM35, UHRF1, RNF38, MKRN1, RAG1, NCCRP1, BIRC3, SIAH3, MKRN3,
SIAH1, MIB1, TRAF6, RNF2, HERC6, TRIM43B, RNF135, RNF223, MSL2, KIAA1586, BRAP, ZMIZ1, TRIM60, MARCHF5, RFFL, UBR5, LTN1, UHRF2, ARIH1, TRIM40, FBXO44, RNF152, ZMIZ2, ZNRF1, DCST1,
TRIM68, BIRC7, TRIM49B, UBE2O, TRIM49C, TRIM23, RFPL4AL1, TRIM51, ARIH2, RNF112, RNF10, RNF144B, TRIM10, SYVN1, VPS18, MGRN1, PELI1, RNF19B, RNF175, RC3H1, TRIM75, UBE2D3, RNF186, MEX3C, RNF157,
MARCHF8, RNF122, RNF40, TRIM74, DTX1, RNF220, RNF31, SHPRH, RNF34, PELI2, RFPL1, ZNF451, C10orf90, CUL9, TRIM3, KCMF1, FBXL22, TRIM71, SH3RF2, RNF121
